environmental stimuli induced gene expression variant
Caenorhabditis elegans, WormBase phenotype annotations

Gene expression of an animal is not influenced by environmental changes in the same manner as control animals.

Identifier: WBPhenotype:0001861
Parent terms: is a gene expression variant

Genes whose perturbation gives this phenotype (8):
- add-1 (Adducin-related protein 1;Class II aldolase/adducin N-terminal domain-containing protein): (allele) WBPaper00040733
- cep-1 (Transcription factor cep-1): (allele) WBPaper00005597
- daf-2 (Insulin-like receptor subunit beta;Protein kinase domain-containing protein;receptor protein-tyrosine kinase): (allele) WBPaper00041295
- glp-4 (Valine--tRNA ligase): (allele) WBPaper00005597
- hif-1 (Hypoxia-inducible factor 1;PAS domain-containing protein): (allele) WBPaper00035435
- hsf-1 (Heat shock transcription factor hsf-1): (RNAi) WBPaper00045677
- hus-1 (Checkpoint protein): (allele) WBPaper00005597
- mdt-15 (Mediator of RNA polymerase II transcription subunit 15): (allele) WBPaper00031850
